Organism: Drosophila melanogaster
Source: Gene Ontology annotations
Aspect: cellular component
Evidence codes: IDA direct assay

Genes annotated directly (1):
- Glt (Glutactin): located in, IDA PMID:30974174

Further genes annotated to more specific terms (1):
dpp

GO term: vesicle lumen
The volume enclosed by the membrane or protein that forms a vesicle.
Identifier: GO:0031983
Parent terms: is a organelle lumen; part of vesicle
Child terms with annotated genes: cytoplasmic vesicle lumen (1)
